GO term: tRNA-specific adenosine-37 deaminase activity
Species: Schizosaccharomyces pombe
Database: Gene Ontology annotations
Description: Catalysis of the reaction: adenosine-37 + H2O = inosine-37 + NH4+, in a tRNA-Ala molecule.
Identifier: GO:0043829
Synonyms: tRNA(Ala)-A37 deaminase activity; tRNA-specific adenosine deaminase 1
Parent terms: is a tRNA-specific adenosine deaminase activity
Aspect: molecular function
Evidence codes: IBA biological aspect of ancestor; IEA electronic annotation

Genes annotated directly (1):
- tad1 (tRNA specific adenosine deaminase): enables, IEA; IBA
